GO term: nonsense-mediated decay complex
Species: Mus musculus
Database: Gene Ontology annotations
Description: A highly conserved protein complex that recognises and elicits the rapid degradation of mRNAs in which an amino-acid codon has changed to a nonsense codon; occurs when the 3' end is not protected by a 3'-poly(A) tail; degradation proceeds in the 3' to 5' direction.
Identifier: GO:0170010
Synonyms: Upf complex
Parent terms: is a catalytic complex
Aspect: cellular component
Evidence codes: IEA electronic annotation; ISO sequence orthology

Genes annotated directly (2):
- Smg5 (SMG5 nonsense mediated mRNA decay factor): part of, IEA; ISO
- Smg7 (SMG7 nonsense mediated mRNA decay factor): part of, ISO
